bradykinin receptor binding
Macaca mulatta, Gene Ontology annotations

Binding to a bradykinin receptor.

Identifier: GO:0031711
Parent terms: is a G protein-coupled receptor binding
Aspect: molecular function
Evidence codes: IEA electronic annotation

Genes annotated directly (2):
- AGTR1 (angiotensin II receptor type 1): enables, IEA
- ACE (angiotensin I converting enzyme): enables, IEA
